Helsmoortel-Van Der Aa syndrome
Homo sapiens, DISEASES (Jensen lab), knowledge channel; confidence from 1 to 5

An autosomal dominant intellectual developmental disorder that has material basis in an autosomal dominant mutation of the ADNP gene on chromosome 20q13.13.

Identifier: DOID:0070058
Synonyms: ADNP-RELATED CONDITION; ADNP-RELATED DISORDERS; ADNP-RELATED MULTIPLE CONGENITAL ANOMALIES - INTELLECTUAL DISABILITY - AUTISM SPECTRUM DISORDER; ADNP-related syndromic intellectual disability-autism spectrum disorder; ADNP syndrome; autosomal dominant mental retardation 28
Parent terms: is a autosomal dominant intellectual developmental disorder

Genes annotated directly (1):
- ADNP (activity dependent neuroprotector homeobox): confidence 5, MedlinePlus
